Organism: Xenopus tropicalis
Source: Alliance of Genome Resources disease annotations
Evidence codes: IEA electronic annotation

Associated genes (1):
- nup107 (nucleoporin 107kDa): implicated via orthology, IEA based on NUP107 (Hsa), Nup107 (Dme)

Disease: ovarian dysgenesis 6
A 46 XX gonadal dysgenesis that has material basis in homozygous mutation in the NUP107 gene on chromosome 12q15.
Identifier: DOID:0080498
Synonyms: ODG6
Parent terms: is a autosomal recessive disease; is a 46 XX gonadal dysgenesis
